POU5F1 (POU class 5 homeobox 1) (part 5 of 5)
Homo sapiens, UniBind robust binding sites

Method: ChIP-seq peaks with a well-placed motif match, within 1000 bases of a transcription start site; from most of the collection's experiments

Genes with a site, most supported first, continued:
LOC102724479, ENSG00000279673, TMEM212, FNDC3B, ENSG00000236686, NAP1L5P1, ECT2, RPL8P4, ENSG00000226779, TBL1XR1, LINC02015, LOC105374235, LOC124900560, ENSG00000145075, LINC03184, FXR1, ENSG00000276690, AC125613.1, LAMP3, B3GNT5, SNHG33, AC131235.3, ABCF3, MIR1224, EIF4G1,
FAM131A, MAGEF1, LOC107986163, ENSG00000288576, SENP2, TRA2B, RNU6-1105P, GPS2P2, MCF2L2P1, LINC02043, BCL6, ENSG00000289331, ENSG00000290021, LPP-AS2, TPRG1, ENSG00000234076, GMNC, ATP13A5, OPA1-AS1, ENSG00000289385, LINC02048, LRRC15, GP5, ATP13A3, ENSG00000233058,
LSG1, XXYLT1, RNU6ATAC24P, TNK2, TFRC, DYNLT2B, TM4SF19-AS1, ENSG00000272741, RNF168, PAK2, NCBP2, NCBP2AS2, MELTF-AS1, ENSG00000286870, BDH1, FYTTD1, LRCH3, RNU6-621P, ZNF732, ZNF721, ABCA11P, TMEM271, PCGF3, TMEM175, GAK,
FGFRL1, CTBP1, CTBP1-DT, MAEA, UVSSA, SH3BP2, SLC75A1, ENSG00000249673, NOP14, GRK4, LRPAP1, NSG1, ENSG00000289414, JAKMIP1, C4orf50, WFS1, GRPEL1, ACOX3, AC105345.1, HMX1, USP17L24, VPS51P18, DRD5, HS3ST1, NKX3-2,
ENSG00000242209, BST1, PFDN1P2, TAPT1, TAPT1-AS1, ENSG00000286888, LDB2, LAP3, FAM184B, PACRGL, ENSG00000250039, ADGRA3, PPARGC1A, ANAPC4, SMIM20, CCKAR, ENSG00000250038, PCDH7, ARAP2-AS1, PGCKA1, RELL1, PGM2, AC098680.2, ENSG00000231160, WDR19,
ENSG00000249207, LIAS, RPL9, UGDH, UGDH-AS1, N4BP2, ENSG00000205794, AC095057.3, RHOH, AC095057.2, ENSG00000249216, LOC124900697, LOC105374428, SHISA3, KCTD8, GUF1, GABRB1, RPL21P52, CORIN, DCUN1D4, USP46, USP46-DT, SCFD2, CHIC2, ENSG00000287534,
AC098868.1, KIT, KDR, SRD5A3, ENSG00000288695, CEP135, EXOC1-AS1, PAICS, PPAT, SPMAP2L, AC069307.1, POLR2B, NOA1, LINC02380, AC092596.1, LINC02496, EPHA5, EPHA5-AS1, CENPC, MTND2P41, TMPRSS11F, YTHDC1, ENSG00000162840, ENSG00000289942, UGT2B10,
ENSG00000249735, ENSG00000251685, HTN3, RUFY3, AC009570.1, GRSF1, ADAMTS3, CXCL6, CXCL3, PPBPP2, PARM1, RCHY1, THAP6, ODAPH, RNU2-16P, SCARB2, STBD1, ENSG00000289515, SOWAHB, CCNI, ENSG00000289496, ENSG00000221711, MRPL1, FRAS1, BMP2K,
PRDM8, PRKG2, HNRNPD, ENSG00000272677, ENOPH1, HNRNPDL, TMEM150C, COQ2, ABRAXAS1, AC104063.1, C4orf36, KLHL8, SPARCL1, DMP1-AS1, IBSP, RPL31P24, RNU6-818P, TIGD2, GPRIN3, SNCA, SNCA-AS1, MMRN1, PDLIM5, RNU6-1059P, AC034154.1,
RAP1GDS1, ENSG00000214559, ENSG00000289532, EIF4E, AC019131.1, MIR3684, DNAJB14, H2AZ1, ENSG00000245322, DDIT4L, DDIT4L-AS1, BANK1, AF213884.3, SLC9B1, SLC9B2, CXXC4, DKK2, HADH, CYP2U1-AS1, LEF1, OSTC, ETNPPL, PLA2G12A, ELOVL6, ENSG00000289096,
ENSG00000249519, CCDC34P1, LINC02945, AP1AR, ENSG00000260526, ENSG00000250966, AC106864.1, ENSG00000288921, SNHG8, SNORA24, ARLN, PDE5A, MAD2L1, ENSG00000250344, NDNF, RNU6-948P, QRFPR, EXOSC9, TRPC3-AS1, BLTP1, FAT4, MFSD8, ABHD18, PGRMC2, LINC02615,
LINC03140, AC078850.2, ENSG00000289243, AC093916.1, PCDH18, AC109927.2, ENSG00000250195, NOCT, ELF2, RAB33B-AS1, ENSG00000145391, AC112236.2, LOC105377451, MGST2, CLGN, ELMOD2, UCP1, USP38, USP38-DT, MIR3139, SMARCA5, ENSG00000273621, ANAPC10, ABCE1, ENSG00000285713,
OTUD4, SMAD1, ENSG00000279845, AC097372.1, POU4F2, EDNRA, ARHGAP10, MAB21L2, LRBA, SH3D19, FHIP1A-DT, FHIP1A, AC112242.2, AC080078.1, TMEM154, MND1, RNF175, LRAT, RBM46, RBM46-AS1, ENSG00000250910, LOC105377503, PDGFC, GLRB, FNIP2,
ENSG00000249367, MIR3688-1, MIR3688-2, NPY5R, FAM218A, TMEM192, KLHL2, LINC01179, CBR4, ENSG00000251445, SH3RF1, HPF1, ENSG00000289508, AC084866.2, AADAT, GALNTL6, HMGB2, SAP30, ENSG00000286039, ENSG00000288776, HAND2, HAND2-AS1, LINC02268, HPGD, ENSG00000251584,
SPCS3, SPCS3-AS1, ENSG00000289149, NEIL3, AGA-DT, AC108169.1, LOC124900818, ENSG00000249460, DCTD, AC074194.1, LINC02363, IRF2, AC099343.2, IRF2-DT, CASP3, PRIMPOL, CENPU, MIR3945HG, MIR3945, HELT, ANKRD37, UFSP2, CFAP96, TLR3, FAM149A,
CYP4V2, FLJ38576, AC107050.1, AC122138.1, PLEKHG4B, ENSG00000248925, PDCD6, PDCD6-AHRR, SLC9A3-OT1, ENSG00000225138, ENSG00000279908, ENSG00000188002, SDHAP3, AC112176.1, ENSG00000249116, AC091891.1, ENSG00000289075, ADAMTS16-DT, LINC01018, TENT4A, ADCY2, AC091965.4, ENSG00000279698, ENSG00000278874, AC012640.3,
LINC01513, ENSG00000279450, CCT6P2, OTULIN, OTULIN-DT, ENSG00000286970, ANKH, ENSG00000272057, LOC124900945, FBXL7, ZNF622, ENSG00000289112, AC026785.3, LINC02223, RN7SL58P, AC091946.1, CDH12, PRDM9, ENSG00000253940, C5orf22, DROSHA, ENSG00000249774, MTMR12, SUB1, AC034223.1,
ENSG00000250914, AMACR, ENSG00000289791, ENSG00000215158, TTC23L, TTC23L-AS1, DNAJC21, AGXT2, PRLR, IL7R, NADK2, NIPBL, NIPBL-DT, NUP155, RNU6-1190P, GDNF, EGFLAM-AS1, OSMR, ENSG00000249740, AIG1P1, RICTOR, ENSG00000289196, DAB2, ENSG00000289699, LINC02104,
CARD6, OXCT1, RIMOC1, GHR, ENSG00000286656, ENSG00000289206, AC025171.5, ANXA2R-AS1, ZBTB35, NNT, ENSG00000248092, PARP8, ENSG00000289056, AC008808.2, ISL1, SNX18, GPX8, CDC20B, CCNO, CCNO-DT, SETD9, GPBP1, ENSG00000289152, PLK2, RAB3C,
DEPDC1B, ENSG00000287434, ELOVL7, DIMT1, RPL35AP14, HTR1A, RNU6-294P, PPWD1, CENPK, TRIM23, TRAPPC13, SHLD3, NLN, SGTB, ENSG00000269961, ENSG00000249057, AC010280.1, ENSG00000220986, SNORA50D, TAF9, OCLN, GTF2H2C, ENSG00000249981, ENSG00000250387, BDP1,
MCCC2, MIR4803, AC093278.2, TMEM174, FOXD1, ENSG00000251604, ANKRA2, UTP15, ARHGEF28, NSA2, GFM2, GCNT4, ANKDD1B, POC5, SV2C, ENSG00000248127, RNA5SP186, IQGAP2, F2R, ENSG00000225407, ENSG00000285000, HMGB1P35, OTP, BHMT, JMY,
THBS4-AS1, SERINC5, ENSG00000288741, ZFYVE16, ENSG00000289317, ANKRD34B, RASGRF2, ENSG00000251450, ACOT12, SSBP2, AC026726.1, ST13P12, HAPLN1, EDIL3, EDIL3-DT, COX7C, ENSG00000289184, AC114971.1, ENSG00000289008, ENSG00000250437, CETN3-AS1, MBLAC2, ADGRV1, AC074132.1, LUCAT1,
ARRDC3-AS1, AC093298.2, ENSG00000250049, NR2F1-AS1, ENSG00000289274, MIR2277, ENSG00000249353, MCTP1, ARSK, SKIC3, RHOBTB3, AC008840.1, GLRX, GGCTP1, AC099509.2, ERAP1, LIX1, RGMB, RGMB-AS1, FAM174A, FAM174A-DT, ENSG00000199786, MACIR, FER, RACK1P1,
SLC25A46, TSLP, EPB41L4A-DT, LINC02200, REEP5, KCNN2, CCDC112, LOC105379130, SEMA6A-AS1, LOC107986375, DMXL1, ENSG00000249494, TNFAIP8, SRFBP1, SNCAIP, ENSG00000272139, SNX24, PPIC, ENSG00000249996, PRDM6, PRDM6-AS1, ENSG00000289458, ENSG00000249112, ZNF608, ENSG00000248752,
GRAMD2B, ENSG00000250602, ALDH7A1, LMNB1, LMNB1-DT, C5orf63, ENSG00000279446, AC010424.3, CTXN3, ENSG00000248799, SLC12A2, SLC12A2-DT, ISOC1, ADAMTS19, ENSG00000249421, RAPGEF6, CCNI2, SOWAHA, SHROOM1, ZCCHC10, ENSG00000287054, HSPA4, ENSG00000279691, AC113410.4, RPL6P15,
C5orf15, VDAC1, AC008608.2, ENSG00000271128, SKP1, XTBD1, DDX46, MTND4P12, ENSG00000263963, PITX1, AC008406.3, LOC107986453, LECT2, TGFBI, SPOCK1, KLHL3, HNRNPA0, RNU6-1148P, BRD8, KIF20A, ENSG00000120709, CDC25C, ENSG00000271196, HSPA9, ENSG00000280987,
SNHG4, PAIP2, UBE2D2, AC008667.1, PSD2-AS1, NRG2, PURA, LOC124900193, CD14, IK, NDUFA2, MIR3655, VTRNA1-1, ENSG00000292256, VTRNA1-2, PCDHA4, PCDHA13, ENSG00000278901, PCDHB3, PCDHB10, PCDHGB6, PCDHGA10, PCDHGB7, PCDHGB9P, PCDHGC3,
PCDHGC4, ENSG00000228737, ENSG00000287726, SPRY4, ENSG00000249363, PLAC8L1, LARS1, AC011396.1, TCERG1, GPR151, PPP2R2B, FBXO38, ENSG00000247199, AFAP1L1, GRPEL2, ENSG00000249669, MIR145, SLC26A2, ARSI, TCOF1, ENSG00000254333, MYOZ3, ENSG00000250309, SLC36A1, G3BP1,
ATOX1, LINC01470, GRIA1, AC026688.2, MIR1303, CNOT8, TIMD4, CYFIP2, ENSG00000253653, ENSG00000251405, ADAM19, ENSG00000254336, THG1L, AC025437.4, RNF145, AC134043.2, LINC01932, PWWP2A, ZBED8, GABRB2, GABRA1, ENSG00000250114, CCNG1, ENSG00000254186, ENSG00000248222,
ENSG00000279752, DOCK2, KCNIP1, KCNIP1-AS1, RANBP17, TLX3, ENSG00000275038, NPM1, ENSG00000253445, AC110011.1, ERGIC1, RPL26L1, RPL26L1-AS1, CREBRF, BNIP1, ENSG00000253172, RNA5SP200, STC2, CPEB4, MSX2, ENSG00000251670, MIR4634, KIAA1191, ARL10, NOP16,
HIGD2A, SNCB, EIF4E1B, MXD3, LMAN2, ENSG00000248996, PDLIM7, B4GALT7, RMND5B, HNRNPAB, ENSG00000289390, CLK4, ZNF354C, ENSG00000290043, HNRNPH1, HMGB3P22, TBC1D9B, RASGEF1C, MAPK9-DT, MGAT1, BTNL8, ENSG00000231228, LOC729707, OR2V2, AC008443.9,
TRIM41, ENSG00000233937, TRIM52, ENSG00000248275, AC008443.3, DUSP22, FOXQ1, ENSG00000261730, MIR6720, SERPINB1, MIR4645, RIPK1, ENSG00000272277, TUBB2A, TUBB2B, ENSG00000288840, PRP4K, AL138831.1, ECI2, ECI2-DT, AL136309.4, AL359643.2, LOC105374901, AL139095.5, SSR1,
RPS3P4, RIOK1, CAGE1, DSP-AS1, BMP6, BLOC1S5, BLOC1S5-TXNDC5, AL359378.1, TFAP2A-AS2, AL138885.2, AL138885.3, RPL21P63, GCNT2P1, PAK1IP1, C6orf52, TMEM14C, MAK, PAGE4P1, TMEM170B, HIVEP1, NOL7, ENSG00000261071, MCUR1, AL353152.2, LINC01108,
ENSG00000286277, ENSG00000271888, JARID2-AS1, MYLIP, GMPR, ENSG00000289863, STMND1, CAP2, NHLRC1, ENSG00000289097, RNU6-263P, ID4, ENSG00000225832, ENSG00000287404, AL031767.2, BOLA2P3, ENSG00000260455, PRL, LOC105374974, NRSN1, ALDH5A1, C6orf62, LINC02828, LOC105374981, MTCO2P33,
ASS1P1, CARMIL1, TRIM38, H4C2, H2AC4, H3C2, H1-2, HFE, H1-4, ENSG00000291338, H4C4, H3C5P, H3C6, H2AC9P, H4C6, H3C8, LOC101928743, ENSG00000290055, HCG11, HMGN4, LOC105374988, ENSG00000271071, H2BC12, ENSG00000290009, POM121L2,
ZNF184, AL021918.5, AL021918.3, H2BC14, H2AC14, H4C11, H4C12, H2BC15, H1-5, H3C12, ZSCAN16, AL358933.1, ZSCAN16-AS1, ENSG00000226314, ENSG00000176933, ZKSCAN3, ZSCAN12, ENSG00000286819, Z98745.2, SCAND3-AS1, COX8CP1, LINC00533, ENSG00000235559, LINC01623, ENSG00000204709,
RN7SL471P, ENSG00000229390, HCG9, PPP1R11, TRIM40, TRIM26BP, TRIM39, HCG18, ENSG00000270604, AL662873.1, PRR3, GNL1, ABCF1, ENSG00000290047, MRPS18B, PPP1R10, FLOT1, ENSG00000272273, HCG20, ENSG00000237775, GTF2H4, ENSG00000288473, PSORS1C1, TCF19, POU5F1,
MICA, ENSG00000288587, MICB, MICB-DT, DDX39B, DDX39B-AS1, SNORD84, NFKBIL1, ATP6V1G2, ATP6V1G2-DDX39B, APOM, BAG6, CSNK2B, GPANK1, ENSG00000263020, MSH5, CLIC1, MSH5-SAPCD1, HSPA1B, ENSG00000289829, NEU1, FKBPL, PPT2, PPT2-EGFL8, LOC100507547,
ENSG00000285085, RNF5, AGPAT1, TAP1, PSMB9, BRD2, AL645941.1, VPS52, RPS18, TAPBP, SYNGAP1, ITPR3, ENSG00000288879, NUDT3, SNRPC, TAF11, ENSG00000187762, TCP11, SCUBE3, MIR5690, ARMC12, ENSG00000232909, CLPSL2, KCTD20, PXT1,
SRSF3, CDKN1A, PIM1, ENSG00000204110, SAYSD1, KCNK5, KCNK17, LOC105375050, RNA5SP207, FOXP4, ENSG00000124593, FRS3, PRICKLE4, ENSG00000223946, ATP6V0CP3, TBCC, SRF, TTBK1, DLK2, TJAP1, RSPH9, AL136131.3, LINC01512, SCIRT, SLC29A1,
CDC5L, CLIC5, ENPP4, AL035701.1, RCAN2, CYP39A1, SLC25A27, TNFRSF21, CD2AP, ENSG00000270761, C6orf141, TFAP2D, TFAP2B, PAQR8, LOC730101, LOC128092246, FBXO9, LOC128031835, GCLC, KLHL31, LRRC1, LRRC1-DT, ENSG00000146147, ENSG00000224984, HCRTR2,
BMP5, ENSG00000231441, BEND6, ZNF451, BAG2, ENSG00000226803, PRIM2, LINC00680, LOC101927293, ENSG00000283352, PTP4A1, AL135905.1, LOC128125822, HNRNPDP2, EYS, ENSG00000230910, LOC127898563, SMAP1, B3GAT2, AL096709.1, LOC100422453, KCNQ5, ENSG00000285844, KHDC1, ENSG00000290002,
COL12A1, SENP6, RNU6-261P, RNU6-84P, PHIP, AL356776.2, SH3BGRL2, AL132875.3, RPL35AP18, TTK, UBE3D, PRSS35, CYB5R4, AL034347.1, MRAP2, ENSG00000287294, SNHG5, HTR1E, ZNF292, PNRC1, PNRC1-DT, RN7SL336P, RRAGD, LYRM2, CASP8AP2,
GJA10, BACH2, ENSG00000260271, EPHA7, ENSG00000289081, MTCYBP36, ENSG00000289178, MANEA, MANEA-DT, NDUFAF4, KLHL32, POU3F2, PNISR, TSTD3P, CCNC, SIM1, AL590608.1, LIN28B, LIN28B-AS1, ENSG00000290011, POPDC1, POPDC1-AS1, PREP, CD24, RNU6-1299P,
NR2E1, FOXO3, WASF1, CDC40, ENSG00000217041, GTF3C6, RPF2, FYN, FYN-DT, LINC02527, Z99289.3, ENSG00000281613, AL357514.1, ENSG00000236347, ENSG00000289198, DSE, TSPYL1, CALHM6, TRAPPC3L, CALHM5, FAM162B, RFX6, GOPC, SLC35F1, FAM184A,
ENSG00000218180, HSF2, SERINC1, PKIB, ENSG00000279114, TRDN, HEY2, ECHDC1, PTPRK, ENSG00000226149, TMEM244, L3MBTL3, MIR548H5, ENSG00000280155, STX7, RPS12, EYA4, ENSG00000234567, TBPL1, LOC128092253, ENSG00000287413, LOC124901405, MYB, PDE7B-AS1, AL023284.4,
MAP7-AS1, MAP3K5, HEBP2, ENSG00000215878, ENSG00000274594, LOC124900217, CCDC28A, CCDC28A-AS1, ABRACL, LINC01625, ENSG00000234147, VTA1, NMBR, LTV1, ENSG00000276680, HYMAI, STX11, EPM2A, AL023806.1, ENSG00000280184, GRM1, STXBP5-AS1, STXBP5, AL359382.1, ENSG00000227660,
TAB2, LRP11, RAET1E, ENSG00000285991, RAET1G, ULBP2, RAET1K, MTHFD1L, RNU6-300P, AKAP12, SYNE1, FBXO5, AL080276.2, MTRF1L, RGS17, CNKSR3, LOC101928868, TFB1M, ENSG00000287092, ENSG00000289830, ENSG00000218596, AL391863.2, DYNLT1, EZR-AS1, IGF2R,
MAP3K4-AS1, AL031121.3, C6orf118, RNU6-730P, ENSG00000235008, CEP43, Z94721.1, ENSG00000272980, Z94721.3, LINC01558, WDR27, PSMB1, ENSG00000287883, COX19, AC073957.1, ZFAND2A, ZFAND2A-DT, TMEM184A, LFNG, CARD11-AS1, ENSG00000287541, RNF216P1, RBAK, RBAK-RBAKDN, ENSG00000188365,
AC093620.1, FBXL18, MIR6874, ENSG00000235944, ENSG00000291099, RN7SL556P, KDELR2, INTS15, LOC124901582, ZNF12, MIR3683, C1GALT1, RPA3, GLCCI1, AC004852.2, PHF14, AC011287.1, MEOX2, LINC02587, CRPPA, AC003986.2, AC003986.3, TMEM196, MACC1-OT1, MACC1,
GIRGL, ITGB8-AS1, SP8, LINC01162, ENSG00000285592, SP4, CDCA7L, RAPGEF5, IL6, IL6-AS1, TOMM7, HYCC1, KLHL7, ENSG00000230658, NUP42, CYCS, MIR148A, AC010719.1, ENSG00000288962, SNX10-AS1, SKAP2, HOTAIRM1, ENSG00000276771, HOXA5, HOXA6,
HOXA-AS3, HOXA3, ENSG00000272801, ENSG00000273433, HOXA7, HOXA10, HOXA10-HOXA9, HOXA11-AS, ENSG00000276496, ENSG00000277966, ENSG00000278592, HOXA13, ENSG00000243766, ENSG00000276609, ENSG00000277469, ENSG00000278708, AC004080.17, EVX1, HIBADH, JAZF1, ENSG00000234336, CREB5, PLEKHA8, MTURN, LOC105375216,
CRHR2, ENSG00000290103, AC018637.1, LSM5, FKBP9, NT5C3A, BBS9, ENSG00000228015, AC008080.3, TBX20, SEPTIN7, SEPTIN7-DT, EEPD1, RPS17P13, GPR141, ENSG00000290149, TRGV8, TRG-AS1, TRGV7, RN7SL83P, ENSG00000106540, AC004837.3, AC004837.2, MPLKIP, SUGCT,
INHBA, GLI3, HECW1, AC005537.1, RNU7-35P, STK17A, URGCP-MRPS24, POLR2J4, ENSG00000273432, ENSG00000290872, DBNL, ENSG00000288746, AEBP1, GCK, YKT6, CAMK2B, NUDCD3, TMED4, AC004938.2, PURB, AC004854.2, SNHG15, FASTKD4, SEPTIN7P2, ENSG00000291208,
IGFBP3, LINC01447, LINC02902, ABCA13, AC091730.1, VWC2, GRB10, AC006478.1, ENSG00000213673, VSTM2A, ZNF680, ZNF107, ZNF138, AC073349.4, LOC441239, ZNF273, ENSG00000289108, ENSG00000282381, CRCP, ENSG00000290090, RABGEF1P1, LOC100996437, TMEM248, TYW1, ENSG00000235581,
MIR4650-2, SBDSP1, POM121, BAZ1B, ENSG00000242073, POM121C, ENSG00000289059, ZP3, LINC03009, CCDC146, ENSG00000214439, ENSG00000291121, PTPN12, MAGI2-AS3, RNU6-849P, GNAI1, GNAT3, CACNA2D1, SEMA3E, SEMA3D, ELAPOR2, TMEM243, CROT, TP53TG1, ENSG00000273623,
ENSG00000276185, ABCB4, FZD1, ANKIB1, KRIT1, ENSG00000285953, ENSG00000289027, TMBIM7P, GATAD1, ERVW-1, PEX1, RBM48, COL1A2-AS1, CASD1, SGCE, PEG10, PPP1R9A, PON1, ASB4, PDK4, SEM1, DLX6, ENSG00000231764, TAC1, NPTX2,
ARPC1A, ENSG00000284292, LOC105375421, PTCD1, CPSF4, ATP5MF, ATP5MF-PTCD1, ZNF394, TRIM4, AZGP1P1, GAL3ST4, CASTOR3P, ENSG00000184414, ENSG00000289886, LRCH4, FBXO24, GNB2, POP7, EPHB4, SRRT, AC254629.1, AP1S1, MOGAT3, PLOD3, ZNHIT1,
FIS1, AZGP1P2, ENSG00000288749, COL26A1, MYL10, ENSG00000290830, FAM185A, AC105052.5, NAPEPLD, ENSG00000235354, SLC26A5, RELN, ENSG00000242154, PUS7, ATXN7L1, DUS4L, COG5, DUS4L-BCAP29, BCAP29, AC004839.2, CBLL1-AS1, NRCAM, DNAJB9, THAP5, ENSG00000279043,
AC073071.1, LRRN3, IMMP2L, LOC128031837, ENSG00000288640, LINC01393, ENSG00000226962, AC092590.1, CAV2, CAV2-DT, CAV1, ST7-OT4, ST7-AS1, ENSG00000273596, ENSG00000275359, ENSG00000277583, ENSG00000288635, ENSG00000274344, ENSG00000234001, CPED1, ENSG00000289578, AASS, CADPS2, NDUFA5, ASB15-AS1,
AC006148.1, RPS2P31, POT1, ENSG00000224897, LOC101928254, ZNF800, ARF5, IMPDH1, HILPDA, HILPDA-AS1, ENSG00000273184, METTL2B, ENSG00000242588, ENSG00000273270, GARIN1A, STRIP2, SMKR1, NRF1, ENSG00000290319, TMEM209, SSMEM1, MESTIT1, ENSG00000274500, MIR29B1, MIR29A,
LINC-PINT, MKLN1, ENSG00000223436, AC015987.1, CHRM2, CREB3L2-AS1, LOC124900246, ENSG00000234658, SVOPL, ATP6V0A4, ZC3HAV1, CLEC2L, HIPK2, RAB19, DENND2A, ENSG00000285904, NDUFB2, NDUFB2-AS1, AGK, AGK-DT, MGAM, MGAM2, TRBV8-1, TRBV13, TRBVB,
TRBJ2-1, TRBJ2-2, TRBD2, TRBJ2-2P, TRBJ2-3, TRBJ2-4, TRBJ2-5, TRBJ2-6, TRBJ2-7, ENSG00000290099, TRBV30, ENSG00000289938, GSTK1, EPHA1, TCAF1, OR2A12, ENSG00000290816, ENSG00000244479, TPK1, ENSG00000231397, KRABD3, ZNF862, ATP6V0E2, ATP6V0E2-AS1, RARRES2,
ZNF775-AS1, LOC728743, TMEM176A, TMEM176B, ENSG00000289052, KCNH2, ABCB8, GBX1, CHPF2, CRYGN, RHEB, ENSG00000290095, KMT2C, XRCC2, ACTR3B, ENSG00000289146, AC006348.1, DPP6, ENSG00000218672, EN2, EN2-DT, RBM33, RBM33-DT, AC009403.2, RNF32-DT,
RNF32, RNF32-AS1, LMBR1, NOM1, ENSG00000243479, AC004975.2, DNAJB6, DYNC2I1, VIPR2, ENSG00000288985, KBTBD11, AC245519.2, AC010941.1, CSMD1, LOC124902045, MCPH1, MCPH1-DT, GS1-24F4.2, XKR5, FAM66B, LINC02950, AC087269.3, ENSG00000254367, ENSG00000270966, ENSG00000233609,
ERI1, PPP1R3B, ENSG00000248538, RP1L1, ENSG00000253695, PINX1, GATA4, LONRF1, LINC00681, TRMT9B, DLC1, ENSG00000253257, ENSG00000279271, ENSG00000280453, PDGFRL, PCM1, ASAH1, ENSG00000245281, NAT1, ENSG00000283402, LOC100128993, AC068880.3, CSGALNACT1-AS1, CSGALNACT1, INTS10,
RPL30P9, SLC18A1, AC023403.1, XPO7, NUDT18, REEP4, LGI3, EGR3, AC105046.2, LOC254896, ENSG00000284956, TNFRSF10C, R3HCC1, LOXL2, RNU4-71P, ADAM28, ADAM7-AS2, ENSG00000253535, DOCK5, BNIP3L, SDAD1P1, TRIM35, PTK2B, EPHX2, CLU,
PBK, LOC100130612, FBXO16, FZD3, INTS9, HMBOX1, ENSG00000288735, DUSP4, ENSG00000280147, LOC101929470, LEPROTL1, ENSG00000289334, RBPMS-AS1, SUMO2P16, DUSP26, UNC5D, LOC124902062, ERLIN2, LOC102723701, PLPBP, ENSG00000285880, ADRB3, EIF4EBP1, DDHD2, AC084024.4,
NSD3, LETM2, FGFR1, AC010857.1, AC009630.4, IKBKB, IKBKB-DT, POLB, VDAC3, ENSG00000254131, SMIM19, POMK, ENSG00000215177, ENSG00000254065, ENSG00000279881, ENSG00000286878, AC013701.2, SNTG1, ENSG00000289095, LINC02984, RNU6ATAC32P, SOX17, ENSG00000274310, RPS20, SNORD54,
ENSG00000253603, MOS, BPNT2, FAM110B, TOX-DT, TOX, AC068389.2, NKAIN3, ENSG00000285971, GGH, TTPA, YTHDF3, ENSG00000270673, LINC01414, MIR124-2, CYP7B1, AC104232.3, ARMC1, PDE7A, ENSG00000272192, ADHFE1, ENSG00000285791, AC009879.4, SGK3, ENSG00000245910,
TCF24, MSC-AS1, TRPA1, RDH10-AS1, STAU2, TMEM70, ENSG00000253777, CASC9, ZFHX4-AS1, PKIA, ZC2HC1A, ENSG00000286675, LOC124901966, MRPS28, ENSG00000254151, ENSG00000240427, ENSG00000251521, ZFAND1, CHMP4C, SNX16, LRRCC1, E2F5, AC011773.1, ENSG00000260493, ATP6V0D2,
COX6B1P6, C8orf88, PIP4P2, FLJ46284, TRIQK, RBM12B, RBM12B-DT, RBM12B-AS1, CDH17, GEM, DPY19L4, INTS8, TP53INP1, MIR3150BHG, MIR3150A, MIR3150B, PLEKHF2, GDF6, UQCRB, UQCRB-AS1, MTDH, AP002982.2, STK3, SNX31, ENSG00000253991,
UBR5, ENSG00000250684, ENSG00000250929, BAALC, ENSG00000236939, LOC105369147, ENSG00000285982, RIMS2, RPL12P24, ENSG00000251003, ENSG00000253582, ENSG00000275905, RSPO2, AC087620.1, EIF3E, TMEM74, NUDCD1, ENY2, EBAG9, EBAG9UORF, SYBU, ENSG00000248050, KCNV1, LOC105375709, TRPS1,
EXT1, ENSG00000225885, DSCC1, COL14A1, HAS2, ZHX2, AC016405.2, ENSG00000272384, LOC124902013, SACK1A-AS1, KLHL38, NDUFB9, TATDN1, MTSS1, ENSG00000253111, PCAT2, CCAT2, POU5F1B, MIR1205, PVT1, LOC124902022, CYRIB, LOC124902026, ADCY8, EFR3A,
DNAAF11, PHF20L1, NDRG1, AC083843.2, ENSG00000289405, AC040914.1, FAM135B, KCNK9, TRAPPC9, DENND3, DENND3-AS1, SLC45A4, JRK, AC067930.3, PYCR3, ZNF623, SCRIB, EXOSC4, AC109322.1, MIR6847, ENSG00000290230, MROH1, SLC52A2, CATSPERQ, ENSG00000271698,
CPSF1, AC233992.3, SLC33A2, RECQL4, LRRC14, COMMD5, ZNF250, ZNF252P-AS1, ZNF252P, DOCK8, DOCK8-AS1, LOC124902108, DMRT1, AL358976.2, ENSG00000281769, DMRT2, VLDLR, VLDLR-AS1, LINC01231, RFX3, ENSG00000232104, ENSG00000288963, AL137071.1, PLPP6, RCL1,
JAK2, PLGRKT, RIC1, INCR1, BRD10, MIR4665, RANBP6, IL33, GLDC, AL354707.1, KDM4C, LOC105375971, RN7SL849P, AL161449.2, MPDZ, AL162386.2, NFIB-AS1, ENSG00000237137, ZDHHC21, SNAPC3, CCDC171, BNC2-AS1, ENSG00000236857, SAXO1, RRAGA,
PLIN2, AL391834.3, ENSG00000231909, FOCAD, AL353732.1, MIR31HG, MTAP, ENSG00000264545, ENSG00000224854, CDKN2B-AS1, CDKN2A, ENSG00000277653, LINC01239, LOC105375992, CAAP1, IFT74, IFT74-AS1, TEK, AL451123.2, AL353746.1, LINGO2, AL162388.2, RIGI, NDUFB6, ANKRD18B,
PRSS3, ENSG00000288949, RN7SKP114, DCAF12, NUDT2, KIF24, MYORG, ENHO, RPP25L, SIGMAR1, GALT, ENSG00000258728, LOC730098, AL162231.2, ENSG00000261215, PIGO, PIGO-AS1, STOML2, ATOSB, TESK1, ENSG00000288586, LOC101926948, ARHGEF39, NPR2, MELK,
ENSG00000288571, PAX5, AL512604.3, EBLN3P, EXOSC3, RNU6-765P, FRG1HP, MIR4477A, LINC01410, LOC124906869, ENSG00000288771, FXN, ENSG00000285130, TJP2, AL162412.1, MAMDC2, SMC5, ENSG00000268364, CEMIP2, ABHD17B, C9orf85, ANXA1, ENSG00000224825, C9orf40, ENSG00000203321,
CARNMT1, NMRK1, RFK, PRUNE2, VPS13A, VPS13A-AS1, GNA14, KRT18P24, TLE1, TLE1-DT, LOC124900283, IDNK, HNRNPK, RMI1, ENSG00000228095, NTRK2, ISCA1, ENSG00000232743, ENSG00000287750, LINC01508, SYK, LOC105379829, NFIL3, ROR2, ENSG00000290645,
CENPP, NOL8, MIRLET7A1HG, ZNF169, LINC02603, AOPEP, AL157936.1, ENSG00000158169, AL161729.3, AL161729.2, AL161729.4, ERCC6L2-AS1, ERCC6L2, LOC112268039, RNU6-1160P, HABP4, CDC14B, PRXL2C, AL589843.1, ZNF782, AL590705.1, ENSG00000254483, SUGT1P4-STRA6LP, CCDC180, TMOD1,
XPA, FOXE1, PTCSC2, TRMO, AL499604.1, NANS, CORO2A, RN7SL794P, NR4A3, ENSG00000234709, MSANTD3, MSANTD3-TMEFF1, TMEM246-AS1, SMC2, NIPSNAP3A, NIPSNAP3B, ABCA1, AL359182.1, CT70, ENSG00000201583, SLC44A1, FKTN, FKTN-AS1, ENSG00000228143, ENSG00000226825,
ENSG00000289987, PALM2AKAP2-AS1, ENSG00000232896, RPS21P5, LPAR1, RNY4P18, ENSG00000259953, RN7SL57P, INIP, SNX30, SNX30-DT, SLC46A2, ENSG00000285115, WDR31, ALAD, ENSG00000227482, COL27A1, AKNA, AL138895.1, TMEM268, TNFSF15, BRINP1, PSMD5, PHF19, TRAF1,
CNTRL, LOC102723324, NDUFA8, MORN5, RBM18, MRRF, AL359636.1, AL359636.2, RC3H2, ZBTB6, STRBP, CRB2, NEK6, PSMB7, MIR181A2HG, NR6A1, WDR38, RPL35, ARPC5L, SCAI, AL356309.2, LMX1B, LMX1B-DT, RALGPS1, LRSAM1,
RPL12, SH2D3C, MIR3960, MIR2861, AK1, ST6GALNAC6, NAIF1, PTGES2, ODF2, ENDOG, SPOUT1, PHYHD1, NUP188, DOLK, MIGA2, ENSG00000224307, NTMT1, C9orf50, ENSG00000234789, UBE2V1P4, ENSG00000288956, NCS1, FUBP3, ABL1, QRFP,
FIBCD1, LAMC3, NUP214, AL157938.4, ENSG00000289000, RAPGEF1, MED27, SETX, CFAP77, BARHL1, GTF3C4, DDX31, AK8, SPACA9, GFI1B, ENSG00000290769, ABO, WDR5, RXRA, LOC124902301, OLFM1, MRPS2, PIERCE1, LINC02846, TMEM250,
DNLZ, AGPAT2, PHPT1, ABCA2, NPDC1, NELFB, TOR4A, DPH7, MT-ND1, MT-TL1, MT-ND6, MT-CYB, MT-TE, PLCXD1, PPP2R3B, AL732314.6, KRT18P53, ENSG00000185960, ENSG00000289620, CD99, GYG2, MXRA5, PNPLA4, ENSG00000285679, LINC01203,
TCEANC, GEMIN8, GLRA2, CA5B, GRPR, CTPS2, SCML1, LINC01456, PPEF1, ENSG00000196564, ENSG00000237836, ADGRG2, SH3KBP1, PHEX, KLHL15, SUPT20HL1, ENSG00000233243, MIR6134, DMD, ENSG00000231069, ENSG00000290955, ENSG00000238123, LINC03053, BCOR, MED14,
ENSG00000234636, RNA5SP502, DDX3X, CASK, SLC9A7, ENSG00000288759, NDUFB11, RBM10, CDK16, SYN1, ZNF81, AC115618.2, ENSG00000279528, WDR13, AC231533.1, HDAC6, KCND1, CCNB3, PHF8, TSR2, GNL3L, MAGED2, KLF8, ENSG00000230105, FAAH2,
LINC01278, LAS1L, AL034397.2, HEPH, OPHN1, YIPF6, ENSG00000289038, EDA, IGBP1, SNX12, OGT, RTL5, RPS4X, HDAC8, ENSG00000285547, PHKA1, TSIX, SLC16A2, RLIM, NEXMIF, ATRX, PGK1, ENSG00000225715, BRWD3, LOC124905202,
ZNF711, SATL1, PABPC5, PABPC5-AS1, FAM133A, NAP1L3, RN7SL74P, PCDH19, TMEM35A, CENPI, BTK, RPL36A, RPL36A-HNRNPH2, ZMAT1, TCEAL2, ARMCX5, ARMCX5-GPRASP2, ENSG00000223546, TCEAL8, MORF4L2, ENSG00000231154, FAM199X, PWWP3B, RADX, CLDN2,
FRMPD3, ENSG00000289923, NCBP2L, ENSG00000189372, IRS4, CRIPTO3, DCX, ALG13, LHFPL1, ENSG00000289287, DANT2, WDR44, LINC01285, UBE2A, SOWAHD, UPF3B, RHOXF1P1, ENSG00000101883, NKAPP1, ZBTB33, GRIA3, APLN, ZDHHC9, ARHGAP36, IGSF1,
RAP2C, RAP2C-AS1, GPC4, MIR363, PHF6, MIR503, ENSG00000223749, MIR424, RNU4-44P, SMIM10L2B, ZNF449, ZNF75D, SLC9A6, SNORD61, RBMX, ENSG00000291054, ZIC3, FGF13-AS1, AL451048.1, LDOC1, SPANXA2-OT1, MIR513B, AFF2, EOLA1, ENSG00000241489,
EOLA1-DT, HMGB3, KC877982.1, NAB1P1, GABRA3, GABRQ, ENSG00000184844, MECP2, FLNA, RPL10, AC245140.2, ATP6AP1, ATP6AP1-DT, FAM3A, MPP1, SRY, RPS4Y1, AC006040.1, KDM5D, KDM5D-DT
